Phenotype: decreased susceptibility to colitis induced morbidity/mortality
Species: Mus musculus
Database: Mouse Genome Informatics, Mammalian Phenotype annotations of single-gene genotypes
Description: reduced likelihood that an organism will display the expected moribund state caused by colitis upon treatment of an organism with intestinal inflammation agents such as dextran sodium sulfate (DSS)
Identifier: MP:0013299
Synonyms: decreased sensitivity to colitis induced morbidity/mortality; increased resistance to colitis induced morbidity/mortality
Parent terms: is a decreased susceptibility to induced colitis; is a abnormal susceptibility to colitis induced morbidity/mortality

Genes whose perturbation gives this phenotype (5):
- Atp5if1 (ATP synthase inhibitory factor subunit 1): Atp5if1<em1Jpy>/Atp5if1<em1Jpy> PMID:34298397
- Gm16685 (predicted gene, 16685): Gm16685<em1Osb>/Gm16685<em1Osb> PMID:33239342
- Gpr35 (G protein-coupled receptor 35): Gpr35<tm1(KOMP)Vlcg>/Gpr35<tm1(KOMP)Vlcg> PMID:33990686
- Muc4 (mucin 4): Muc4<tm1Skb>/Muc4<tm1Skb> PMID:26364605
- Tpsg1 (tryptase gamma 1): Tpsg1<tm1.2Rls>/Tpsg1<tm1.2Rls> PMID:24821729
